Disease: benign epilepsy with centrotemporal spikes
Species: Homo sapiens
Database: Rat Genome Database disease ontology annotations
Description: A childhood electroclinical syndrome characterized by partial seizures involving the rolandic area of the brain and electroencephalographic centrotemporal sharp waves.
Identifier: DOID:3329
Synonyms: BCECTS; BECTS; benign childhood epilepsy with centrotemporal spike; Benign Childhood Epilepsy With Centro Temporal Spikes; Benign Epilepsy Of Childhood With Centrotemporal Spikes; Benign Rolandic Epilepsy
Parent terms: is a childhood electroclinical syndrome; is a focal epilepsy
Child terms with annotated genes: Rolandic epilepsy-paroxysmal exercise-induced dystonia-writer's cramp syndrome (1); Rolandic Epilepsy, Mental Retardation, and Speech Dyspraxia, Autosomal Dominant (1); ROLANDIC EPILEPSY, INTELLECTUAL DISABILITY, AND SPEECH DYSPRAXIA, X-LINKED (1)
Evidence codes: EXP inferred from experiment; IAGP association of genotype and phenotype

Genes annotated directly (10):
- CNTNAP2 (contactin associated protein 2): IAGP from ClinVar PMID:25741868; IAGP from ClinVar PMID:28492532
- GABRG2 (gamma-aminobutyric acid type A receptor subunit gamma2): IAGP from ClinVar PMID:17576681; IAGP from ClinVar PMID:23708187
- GRIN2A (glutamate ionotropic receptor NMDA type subunit 2A): EXP from CTD PMID:23933819; IAGP from ClinVar PMID:28492532
- KCNQ2 (potassium voltage-gated channel subfamily Q member 2): IAGP from ClinVar PMID:18625963
- KCNQ3 (potassium voltage-gated channel subfamily Q member 3): IAGP from ClinVar PMID:25741868
- PCDH19 (protocadherin 19): IAGP from ClinVar PMID:19214208
- PRICKLE1 (prickle planar cell polarity protein 1): IAGP from ClinVar PMID:21901791; IAGP from ClinVar PMID:28492532
- RELN (reelin): IAGP from ClinVar PMID:14515139; IAGP from ClinVar PMID:25741868
- SCN1A (sodium voltage-gated channel alpha subunit 1): IAGP from ClinVar PMID:11254445
- SPTAN1 (spectrin alpha, non-erythrocytic 1): IAGP from ClinVar PMID:25224718; IAGP from ClinVar PMID:25741868

Further genes annotated to more specific terms (2):
SRPX2, TBC1D24
